# secondary cell septum biogenesis

Organism: Schizosaccharomyces pombe
Source: Gene Ontology annotations
Aspect: biological process
Evidence codes: IMP mutant phenotype

A cellular process that results in the biosynthesis of constituent macromolecules, assembly, and arrangement of constituent parts of a secondary cell septum following nuclear division.

Genes annotated directly (1):
- bgs4 (cell wall and secondary septum 1,6 branched 1,3-beta-glucan synthase catalytic subunit Bgs4): involved in, IMP PMID:24165938

Identifier: GO:1990344
Parent terms: is a cellular component biogenesis; is a mitotic cytokinetic process; part of mitotic division septum assembly
